Organism: Homo sapiens
Source: Harmonizome
Sets of genes/proteins extracted from pathway figures in research publications using optical character recognition, updated for 2024

## PMC1526619__F1
Wnt/Beta-catenin signaling pathway (Pathway Figure Optical Character Recognition, )
Genes: APC, CTNNB1, GSK3B, WNT1

## PMC2930670__F2
Iron redox cycling in aerobic iron metabolism (Pathway Figure Optical Character Recognition, )
Genes: FTH1, HP, TF

## PMC3084988__F2
TLR structure and signaling (Pathway Figure Optical Character Recognition, )
Genes: IRF3, TIRAP, TLR2, TLR3

## PMC10376197__F4
TRP Channels in Tumoral Processes Mediated by Oxidative Stress and Inflammation (Pathway Figure Optical Character Recognition, )
Genes: DLC1, SRC, TRPM2, TRPM7, TRPV4

## PMC10840489__F3
Endosomal and cytoplasmic viral RNA sensing by RLRs and TLRs (Pathway Figure Optical Character Recognition, )
Genes: IRF3, IRF7, MAVS, MYD88, TLR3, TLR7

## PMC2696318__F7
ROLES OF THE RAF/MEK/ERK PATHWAY IN CELL GROWTH, MALIGNANT TRANSFORMATION AND DRUG RESISTANCE (Pathway Figure Optical Character Recognition, )
Genes: BAD, GRB2, MTOR, PTEN, SRC

## PMC10540234__F8
Sulforaphane and bladder cancer: a potential novel antitumor compound (Pathway Figure Optical Character Recognition, )
Genes: CD40, LTBR, RELB

## PMC10376170__F2
Targeting Triple-Negative Breast Cancer by the Phytopolyphenol Carnosol: ROS-Dependent Mechanisms (Pathway Figure Optical Character Recognition, )
Genes: ATF4, ATF6, BAX, MTOR, STAT3

## PMC3175149__F1
IL-33 release and signaling via ST2L (Pathway Figure Optical Character Recognition, )
Genes: IL33, IRAK1, MYD88, TRAF6

## PMC2530034__F1
Transcriptional regulation and the pathway of RNA polymerase II transcription (Pathway Figure Optical Character Recognition, )
Genes: CDK7, CDK9, POLI, POLL

## PMC2965188__F2
Nrf2 cytoprotective signaling pathway (Pathway Figure Optical Character Recognition, )
Genes: KEAP1, MAF, RBX1

## PMC2517789__F2
Two pathways from gp130 to hypertrophic gene expression (Pathway Figure Optical Character Recognition, )
Genes: LIF, LIFR, STAT1, STAT3

## PMC11357512__F2
Signalling pathway in a cardiomyocyte with lamin A/C variant factors such as pERK1/2, pSmad1/2, and TEAD1 affect the gene expression of LMNA mutant cells (Pathway Figure Optical Character Recognition, )
Genes: CAMK2D, PDGFRB, RYR2, TEAD1, TRPV4

## PMC11350703__F18
PDK1-mediated TGFB/Smad signaling pathway by hypoxia in yellow cattle and yak PASMCs (Pathway Figure Optical Character Recognition, )
Genes: PDK1, SMAD2, SMAD3, SPHK1

## PMC10341168__F9
Ginsenoside Rh4 Improves Hepatic Lipid Metabolism and Inflammation in a Model of NAFLD by Targeting the Gut Liver Axis and Modulating the FXR Signaling Pathway (Pathway Figure Optical Character Recognition, )
Genes: CYP8B1, FASN, TG

## PMC1134985__F3
Exploring the functions of RNA interference pathway proteins: some functions are more RISCy than others? (Pathway Figure Optical Character Recognition, )
Genes: CDS1, CHP1, SI, WEE1

## PMC11312684__F2
GPx4 in the ferroptosis regulatory pathway: (a) GPx4 catalytic cycle representation (Pathway Figure Optical Character Recognition, )
Genes: HMGCR, KLHL27, LOX, SLC3A2, SLC7A11

## PMC3030666__F2
Impact of Aging on Dendritic Cell Functions in humans (Pathway Figure Optical Character Recognition, )
Genes: IL6, IRF3, MYD88, PTEN

## PMC10874556__F1
Mechanical cue-dependent scarring (Pathway Figure Optical Character Recognition, )
Genes: IL11, IL33, RREB1, STAT3, ZEB1, ZEB2

## PMC2729314__F2
Wnt signaling network (Pathway Figure Optical Character Recognition, )
Genes: APC, CTNNB1, LRP6, RHO, STOM

## PMC1609106__F8
Regulation of insulin pathway phenotypes by AKT-1 and PDK-1 activation (Pathway Figure Optical Character Recognition, )
Genes: AKT1, AKT2, PDK1

## PMC10384750__F1
Exploring the mTOR Signalling Pathway and Its Inhibitory Scope in Cancer (Pathway Figure Optical Character Recognition, )
Genes: ATG3, MLST8, MTOR, RHO, SGK1, ULK1

## PMC3193874__F2
Caloric Restriction and Chronic Inflammatory Diseases (Pathway Figure Optical Character Recognition, )
Genes: IGF1R, IRS1, PTEN

## PMC10380572__F2
Fc Epsilon RI–Neuroimmune Interplay in Pruritus Triggered by Particulate Matter in Atopic Dermatitis Patients (Pathway Figure Optical Character Recognition, )
Genes: BTK, GRB2, LAT, LYN

## PMC1475580__F1
Sequence of events in ATM→ATR dependent signaling of DSBs in S/G2 cells (Pathway Figure Optical Character Recognition, )
Genes: ATM, ATR, ATRIP

## PMC1974887__F1
Endogenous Synthesis of Coenzyme Q in Eukaryotes (Pathway Figure Optical Character Recognition, )
Genes: COQ2, COQ3, COQ5, COQ6

## PMC10375937__F14
Cardioprotective effects of arjunolic acid in LPS-stimulated H9C2 and C2C12 myotubes via the My88-dependent TLR4 signaling pathway (Pathway Figure Optical Character Recognition, )
Genes: IRAK4, MYD88, TLR4, TRAF6

## PMC2652039__F8
Tumor Necrosis Factor-like Weak Inducer of Apoptosis (TWEAK) activates proinflammatory signaling pathways and gene expression through the activation of TGF-beta activated kinase 1 (Pathway Figure Optical Character Recognition, )
Genes: CCL2, TRAF1, TRAF2, TRAF3, TRAF5, VCAM1

## PMC10095594__F1
Canonical Wnt signaling pathway (Pathway Figure Optical Character Recognition, )
Genes: APC, BCL9, CDH1, CTNNB1, LRP5, LRP6

## PMC10224166__F3
Anti-inflammatory effect and mechanism of atractylenolide I and III (Pathway Figure Optical Character Recognition, )
Genes: FPR1, JAK2, MYD88, STAT3, TLR4


Collection: PFOCR Pathway Figure Associations 2024
